# Trim28 (tripartite motif-containing 28)

Organism: Mus musculus
Source: TFLink, small-scale evidence

Targets (4):
- Sox9 (SRY (sex determining region Y)-box 9): inferred by curator [TRRUST]; PMID 29087512, 23519980
- Myc (Myc proto-oncogene, bHLH transcription factor): chromatin immunoprecipitation assay, inferred by curator [GTRD, TRRUST]; PMID 29087512, 27924024, 19339689
- Hbb-y (hemoglobin Y, beta-like embryonic chain): inferred by curator [TRRUST]; PMID 23291531, 29087512
- Zfx (zinc finger protein X-linked): chromatin immunoprecipitation assay, inferred by curator [GTRD, TRRUST]; PMID 29087512, 27924024, 19339689
